# PGR (progesterone receptor) (part 1 of 14)

Organism: Homo sapiens
Source: GTRD 20.06
Method: at least one ChIP-seq meta-cluster of the factor in the promoter, -1000 to +100 bp from the transcription start site

Bound genes (35705):
5S_rRNA, A1BG, A1BG-AS1, A2M, A2M-AS1, A2ML1, A2MP1, A3GALT2, A4GALT, AAAS, AACS, AACSP1, AADACL2, AADACL3, AADACP1, AADAT, AAGAB, AAK1, AAMDC, AAMP, AANAT, AAR2, AARD, AARS1, AARS2,
AARSD1, AASDH, AASDHPPT, AASS, AATBC, AATF, ABALON, ABAT, ABCA1, ABCA11P, ABCA12, ABCA13, ABCA15P, ABCA17P, ABCA2, ABCA3, ABCA4, ABCA5, ABCA6, ABCA7, ABCA8, ABCA9, ABCB1, ABCB10, ABCB11,
ABCB4, ABCB5, ABCB6, ABCB7, ABCB8, ABCB9, ABCC1, ABCC10, ABCC11, ABCC12, ABCC13, ABCC2, ABCC3, ABCC4, ABCC5, ABCC5-AS1, ABCC6, ABCC8, ABCC9, ABCD1, ABCD1P2, ABCD2, ABCD3, ABCD4, ABCE1,
ABCE1P1, ABCF1, ABCF2, ABCF3, ABCG1, ABCG2, ABCG4, ABCG5, ABCG8, ABHD1, ABHD10, ABHD11, ABHD12, ABHD12B, ABHD13, ABHD14A, ABHD14A-ACY1, ABHD14B, ABHD15, ABHD16A, ABHD16B, ABHD17A, ABHD17B, ABHD17C, ABHD18,
ABHD2, ABHD3, ABHD4, ABHD5, ABHD6, ABHD8, ABI1, ABI2, ABI3BP, ABITRAM, ABL1, ABL2, ABLIM1, ABLIM2, ABLIM3, ABO, ABR, ABRA, ABRACL, ABRAXAS1, ABRAXAS2, ABT1, ABTB1, ABTB2, ABTB3,
AC000035.1, AC000067.1, AC000068.3, AC000120.1, AC000403.1, AC001226.1, AC002091.1, AC002094.4, AC002101.1, AC002128.1, AC002310.2, AC002310.4, AC002347.2, AC002368.1, AC002398.2, AC002401.1, AC002401.3, AC002401.4, AC002456.1, AC002465.1, AC002470.1, AC002472.1, AC002480.1, AC002480.2, AC002480.4,
AC002511.1, AC002511.2, AC002550.1, AC002551.1, AC002553.1, AC002558.2, AC002563.1, AC003009.1, AC003043.1, AC003070.1, AC003087.1, AC003092.1, AC003101.2, AC003102.1, AC003666.1, AC003681.1, AC003685.1, AC003965.2, AC003982.1, AC003986.1, AC003986.2, AC003986.3, AC003991.1, AC004014.1, AC004053.1,
AC004069.1, AC004080.2, AC004080.4, AC004148.1, AC004156.1, AC004160.1, AC004233.1, AC004233.2, AC004233.3, AC004241.2, AC004241.4, AC004253.2, AC004257.1, AC004263.1, AC004448.1, AC004466.1, AC004466.2, AC004466.3, AC004470.1, AC004471.1, AC004477.3, AC004492.1, AC004494.1, AC004520.1, AC004522.3,
AC004528.1, AC004528.2, AC004543.1, AC004584.1, AC004597.1, AC004637.1, AC004672.2, AC004691.1, AC004702.1, AC004706.1, AC004771.3, AC004771.4, AC004775.1, AC004801.3, AC004801.5, AC004803.1, AC004817.1, AC004817.2, AC004817.3, AC004825.2, AC004830.2, AC004832.4, AC004837.3, AC004839.2, AC004854.2,
AC004869.2, AC004870.2, AC004870.4, AC004875.1, AC004888.1, AC004895.1, AC004908.2, AC004908.3, AC004917.1, AC004920.1, AC004946.2, AC004948.1, AC005005.3, AC005008.2, AC005013.1, AC005014.2, AC005021.1, AC005034.2, AC005034.5, AC005041.3, AC005046.1, AC005072.1, AC005082.1, AC005096.1, AC005100.1,
AC005154.4, AC005160.1, AC005162.2, AC005180.1, AC005180.2, AC005197.1, AC005224.1, AC005225.1, AC005225.2, AC005225.3, AC005229.4, AC005244.2, AC005253.1, AC005256.1, AC005261.2, AC005277.1, AC005280.1, AC005288.1, AC005304.1, AC005306.1, AC005323.1, AC005323.2, AC005324.5, AC005329.2, AC005329.3,
AC005332.1, AC005332.2, AC005332.4, AC005342.1, AC005342.2, AC005344.1, AC005355.1, AC005379.1, AC005381.1, AC005383.1, AC005387.2, AC005391.1, AC005482.1, AC005486.1, AC005519.1, AC005520.5, AC005523.1, AC005523.2, AC005537.1, AC005540.1, AC005544.1, AC005544.2, AC005549.1, AC005562.1, AC005586.2,
AC005597.1, AC005606.1, AC005606.2, AC005609.2, AC005609.4, AC005609.5, AC005614.1, AC005618.1, AC005618.2, AC005618.3, AC005625.1, AC005632.3, AC005696.1, AC005696.2, AC005703.1, AC005726.1, AC005726.2, AC005726.3, AC005726.5, AC005730.3, AC005736.2, AC005740.4, AC005746.1, AC005746.2, AC005746.3,
AC005753.1, AC005757.1, AC005759.1, AC005776.2, AC005779.2, AC005785.1, AC005786.2, AC005828.2, AC005828.3, AC005828.4, AC005828.5, AC005837.4, AC005841.1, AC005845.1, AC005856.1, AC005899.1, AC005899.6, AC005899.8, AC005901.1, AC005912.2, AC005920.1, AC005920.2, AC005920.3, AC005920.4, AC005921.2,
AC005954.2, AC005972.1, AC005972.3, AC005999.1, AC006003.1, AC006013.1, AC006017.1, AC006026.3, AC006027.1, AC006042.1, AC006055.1, AC006058.3, AC006064.1, AC006065.3, AC006065.4, AC006076.1, AC006111.1, AC006111.2, AC006111.3, AC006115.1, AC006116.6, AC006116.9, AC006148.1, AC006159.1, AC006159.2,
AC006205.1, AC006213.2, AC006238.1, AC006262.3, AC006270.1, AC006299.1, AC006305.1, AC006305.2, AC006435.1, AC006435.3, AC006441.3, AC006441.4, AC006449.2, AC006449.6, AC006450.1, AC006450.2, AC006482.1, AC006483.2, AC006487.2, AC006504.7, AC006511.4, AC006538.1, AC006547.2, AC006547.3, AC006946.2,
AC006947.1, AC006960.2, AC006960.3, AC006974.1, AC006974.2, AC007001.1, AC007014.1, AC007014.2, AC007029.1, AC007036.1, AC007036.3, AC007114.2, AC007193.1, AC007193.2, AC007216.2, AC007221.1, AC007223.1, AC007228.1, AC007249.1, AC007250.1, AC007283.1, AC007292.3, AC007308.1, AC007314.1, AC007326.2,
AC007327.2, AC007333.1, AC007336.2, AC007347.1, AC007375.3, AC007378.1, AC007384.1, AC007389.5, AC007390.2, AC007405.2, AC007405.3, AC007406.1, AC007423.1, AC007448.3, AC007463.1, AC007491.1, AC007493.2, AC007495.1, AC007496.1, AC007496.2, AC007513.1, AC007540.1, AC007546.1, AC007563.2, AC007570.1,
AC007601.2, AC007608.2, AC007620.2, AC007637.1, AC007655.1, AC007656.2, AC007663.3, AC007663.4, AC007679.1, AC007686.2, AC007686.3, AC007687.1, AC007728.3, AC007731.3, AC007749.1, AC007780.1, AC007786.2, AC007787.1, AC007823.1, AC007834.1, AC007849.1, AC007878.1, AC007879.2, AC007879.4, AC007881.2,
AC007881.3, AC007906.1, AC007907.1, AC007922.1, AC007923.1, AC007923.4, AC007950.2, AC007952.6, AC007953.1, AC007991.2, AC007991.3, AC007993.2, AC008026.3, AC008035.1, AC008050.1, AC008056.1, AC008060.2, AC008060.4, AC008063.2, AC008080.3, AC008083.3, AC008115.1, AC008115.3, AC008121.3, AC008147.1,
AC008149.1, AC008154.1, AC008250.1, AC008250.2, AC008268.1, AC008269.2, AC008395.1, AC008403.3, AC008406.1, AC008406.3, AC008413.2, AC008415.1, AC008429.3, AC008438.2, AC008440.3, AC008443.3, AC008443.4, AC008456.1, AC008494.2, AC008507.2, AC008522.1, AC008525.2, AC008537.2, AC008537.4, AC008543.5,
AC008549.2, AC008551.1, AC008555.3, AC008567.2, AC008569.1, AC008569.2, AC008572.1, AC008601.1, AC008608.2, AC008622.2, AC008632.1, AC008635.1, AC008641.1, AC008652.1, AC008655.2, AC008663.1, AC008663.3, AC008667.1, AC008667.3, AC008667.4, AC008676.1, AC008686.1, AC008687.3, AC008700.1, AC008703.1,
AC008705.2, AC008734.1, AC008734.2, AC008735.1, AC008735.2, AC008735.4, AC008737.3, AC008738.1, AC008738.2, AC008738.3, AC008738.5, AC008738.6, AC008738.7, AC008742.1, AC008743.1, AC008750.5, AC008753.2, AC008759.3, AC008760.2, AC008761.1, AC008763.1, AC008764.2, AC008764.5, AC008764.6, AC008764.7,
AC008781.3, AC008799.2, AC008808.1, AC008808.2, AC008825.1, AC008840.1, AC008870.1, AC008870.3, AC008871.1, AC008875.1, AC008877.1, AC008878.3, AC008878.4, AC008894.1, AC008897.2, AC008897.3, AC008906.1, AC008906.2, AC008948.1, AC008957.3, AC008966.2, AC008982.2, AC008991.1, AC008992.1, AC009034.1,
AC009041.1, AC009041.3, AC009041.4, AC009053.2, AC009054.1, AC009061.1, AC009063.1, AC009065.1, AC009065.5, AC009065.6, AC009065.7, AC009088.1, AC009088.3, AC009093.2, AC009093.4, AC009093.6, AC009095.1, AC009097.1, AC009097.2, AC009097.4, AC009102.1, AC009107.1, AC009108.2, AC009118.1, AC009118.2,
AC009119.2, AC009120.2, AC009120.4, AC009126.1, AC009127.1, AC009133.2, AC009133.3, AC009133.4, AC009137.1, AC009137.2, AC009152.1, AC009154.1, AC009154.2, AC009159.1, AC009163.1, AC009163.6, AC009163.7, AC009166.1, AC009229.1, AC009229.2, AC009229.3, AC009248.2, AC009262.1, AC009269.3, AC009271.1,
AC009276.1, AC009292.2, AC009305.1, AC009309.1, AC009318.2, AC009336.1, AC009336.2, AC009365.4, AC009387.1, AC009403.2, AC009407.1, AC009411.1, AC009464.1, AC009468.2, AC009478.1, AC009486.1, AC009487.1, AC009487.3, AC009495.3, AC009505.1, AC009509.2, AC009511.1, AC009511.2, AC009522.1, AC009560.1,
AC009570.1, AC009630.2, AC009630.3, AC009656.1, AC009686.1, AC009686.2, AC009716.1, AC009720.1, AC009743.1, AC009779.5, AC009803.3, AC009806.1, AC009812.1, AC009831.1, AC009831.3, AC009852.1, AC009950.1, AC009955.2, AC009955.3, AC009961.1, AC009965.1, AC010082.1, AC010132.1, AC010132.4, AC010139.1,
AC010163.1, AC010196.1, AC010198.1, AC010201.1, AC010205.1, AC010223.1, AC010271.2, AC010273.2, AC010273.3, AC010280.1, AC010280.3, AC010307.3, AC010319.3, AC010319.4, AC010319.5, AC010320.1, AC010325.2, AC010327.5, AC010328.1, AC010333.1, AC010333.3, AC010335.1, AC010336.1, AC010336.2, AC010336.3,
AC010336.6, AC010387.1, AC010422.2, AC010424.3, AC010451.1, AC010463.2, AC010463.3, AC010487.3, AC010503.1, AC010503.2, AC010504.1, AC010525.1, AC010530.1, AC010531.3, AC010531.5, AC010531.7, AC010536.2, AC010536.3, AC010538.1, AC010542.2, AC010542.4, AC010542.5, AC010547.2, AC010551.1, AC010551.2,
AC010632.1, AC010641.1, AC010654.1, AC010719.1, AC010729.2, AC010735.2, AC010745.2, AC010745.3, AC010745.4, AC010761.1, AC010761.2, AC010761.4, AC010761.5, AC010761.6, AC010768.2, AC010768.4, AC010776.2, AC010809.2, AC010883.1, AC010894.3, AC010907.1, AC010907.2, AC010913.1, AC010969.1, AC010973.1,
AC010973.2, AC010976.1, AC010980.1, AC010983.1, AC010997.2, AC010997.3, AC010997.5, AC011005.4, AC011120.1, AC011337.1, AC011352.1, AC011352.3, AC011363.1, AC011373.1, AC011374.1, AC011374.2, AC011379.1, AC011389.2, AC011396.3, AC011445.1, AC011445.2, AC011450.1, AC011455.1, AC011456.1, AC011461.1,
AC011462.2, AC011462.4, AC011465.1, AC011466.1, AC011466.3, AC011468.3, AC011468.5, AC011473.1, AC011474.2, AC011479.3, AC011481.1, AC011484.1, AC011491.3, AC011495.2, AC011495.3, AC011497.1, AC011498.1, AC011498.2, AC011498.6, AC011500.3, AC011509.2, AC011510.1, AC011511.3, AC011516.1, AC011518.1,
AC011525.1, AC011586.1, AC011595.2, AC011603.3, AC011611.2, AC011676.1, AC011676.4, AC011700.1, AC011726.3, AC011731.1, AC011747.2, AC011753.2, AC011773.1, AC011815.1, AC011815.2, AC011816.2, AC011899.3, AC011933.2, AC011939.2, AC011939.3, AC011978.2, AC012038.1, AC012055.1, AC012055.2, AC012065.1,
AC012073.1, AC012081.1, AC012103.1, AC012150.1, AC012150.2, AC012181.1, AC012184.1, AC012254.3, AC012291.2, AC012306.2, AC012307.1, AC012313.7, AC012313.9, AC012317.1, AC012321.1, AC012322.1, AC012339.1, AC012358.1, AC012358.3, AC012360.2, AC012363.1, AC012363.2, AC012366.1, AC012368.1, AC012370.1,
AC012404.2, AC012409.1, AC012409.3, AC012409.4, AC012414.5, AC012442.2, AC012456.1, AC012456.2, AC012462.2, AC012464.2, AC012485.1, AC012485.2, AC012501.2, AC012506.1, AC012507.3, AC012508.1, AC012508.2, AC012511.1, AC012513.1, AC012531.1, AC012555.2, AC012557.1, AC012557.2, AC012560.1, AC012564.1,
AC012572.1, AC012574.1, AC012613.2, AC012615.1, AC012615.2, AC012615.4, AC012615.5, AC012640.1, AC012640.3, AC012676.1, AC012676.3, AC012676.4, AC013356.2, AC013356.3, AC013356.4, AC013394.1, AC013403.2, AC013451.2, AC013452.2, AC013472.2, AC013472.3, AC013480.1, AC013549.3, AC013553.3, AC013564.1,
AC013565.3, AC013644.1, AC013652.2, AC013724.1, AC013726.1, AC013731.1, AC015468.3, AC015574.1, AC015631.1, AC015660.3, AC015712.1, AC015712.4, AC015712.7, AC015722.2, AC015726.1, AC015726.2, AC015795.1, AC015802.1, AC015802.4, AC015802.5, AC015813.1, AC015813.4, AC015818.8, AC015819.1, AC015819.2,
AC015845.2, AC015849.2, AC015849.3, AC015849.4, AC015871.4, AC015878.2, AC015908.4, AC015909.3, AC015909.4, AC015911.9, AC015912.1, AC015912.3, AC015917.2, AC015936.2, AC015961.1, AC015961.2, AC015967.1, AC015977.2, AC016027.1, AC016027.2, AC016027.3, AC016229.2, AC016257.1, AC016383.1, AC016396.2,
AC016405.1, AC016405.2, AC016526.2, AC016526.4, AC016542.1, AC016556.1, AC016586.1, AC016588.1, AC016590.1, AC016700.3, AC016737.2, AC016738.1, AC016773.1, AC016813.1, AC016831.1, AC016876.3, AC016877.3, AC016949.1, AC016957.2, AC016999.1, AC017006.1, AC017048.3, AC017053.1, AC017083.1, AC017100.1,
AC017104.1, AC017116.1, AC018358.1, AC018410.2, AC018442.2, AC018445.1, AC018511.1, AC018521.2, AC018521.3, AC018521.4, AC018521.6, AC018529.1, AC018552.2, AC018553.1, AC018553.2, AC018558.1, AC018558.2, AC018558.3, AC018607.1, AC018616.1, AC018648.1, AC018653.1, AC018653.3, AC018680.1, AC018690.1,
AC018695.2, AC018695.4, AC018695.6, AC018716.1, AC018730.1, AC018742.1, AC018755.1, AC018761.1, AC018761.2, AC018761.3, AC018761.4, AC018766.1, AC018767.2, AC018809.1, AC018809.2, AC018814.1, AC018861.2, AC018878.1, AC018926.1, AC018926.2, AC018926.3, AC018946.1, AC018953.1, AC019103.1, AC019118.2,
AC019131.1, AC019131.2, AC019193.2, AC019197.1, AC019209.1, AC019209.3, AC019211.1, AC019254.1, AC019254.2, AC019257.2, AC019349.1, AC020558.1, AC020611.2, AC020656.1, AC020656.2, AC020658.4, AC020658.5, AC020659.2, AC020661.2, AC020661.4, AC020663.2, AC020743.2, AC020765.2, AC020891.1, AC020891.3,
AC020900.1, AC020905.1, AC020907.4, AC020908.1, AC020910.5, AC020915.1, AC020917.2, AC020917.3, AC020922.3, AC020922.4, AC020928.2, AC020934.2, AC020978.1, AC020978.4, AC020978.5, AC020978.6, AC020978.7, AC020980.1, AC021016.3, AC021087.4, AC021146.12, AC021188.1, AC021237.1, AC021242.3, AC021351.1,
AC021422.1, AC021439.1, AC021491.1, AC021491.3, AC021506.1, AC021534.1, AC021549.1, AC021594.2, AC021678.2, AC021713.1, AC021739.2, AC021739.5, AC021785.1, AC022001.3, AC022007.1, AC022034.4, AC022098.2, AC022098.4, AC022113.1, AC022144.1, AC022146.2, AC022148.1, AC022150.1, AC022150.2, AC022154.1,
AC022164.1, AC022167.1, AC022167.2, AC022182.1, AC022182.2, AC022188.1, AC022201.2, AC022211.3, AC022364.1, AC022367.1, AC022395.1, AC022400.2, AC022405.1, AC022447.2, AC022447.3, AC022447.5, AC022447.6, AC022498.1, AC022509.3, AC022509.4, AC022535.1, AC022558.2, AC022596.2, AC022613.2, AC022613.3,
AC022634.2, AC022706.1, AC022726.1, AC022726.2, AC022733.2, AC022762.1, AC022778.1, AC022784.3, AC022784.6, AC022874.1, AC022893.3, AC022903.1, AC022915.3, AC022916.1, AC022916.4, AC022929.2, AC022966.1, AC023034.1, AC023051.1, AC023078.1, AC023128.1, AC023137.1, AC023194.3, AC023300.1, AC023302.1,
AC023310.4, AC023347.1, AC023389.1, AC023421.2, AC023442.3, AC023449.2, AC023509.3, AC023511.1, AC023632.6, AC023669.1, AC023790.2, AC023794.5, AC023794.6, AC023813.1, AC023824.1, AC023825.2, AC024028.1, AC024075.3, AC024084.1, AC024132.2, AC024257.4, AC024257.5, AC024267.3, AC024267.6, AC024337.2,
AC024361.1, AC024361.3, AC024451.4, AC024559.1, AC024560.1, AC024560.3, AC024575.1, AC024592.1, AC024610.2, AC024614.1, AC024614.4, AC024651.2, AC024884.2, AC025030.2, AC025031.3, AC025031.4, AC025034.1, AC025048.1, AC025154.1, AC025165.4, AC025165.5, AC025171.4, AC025171.5, AC025183.3, AC025257.1,
AC025259.1, AC025262.1, AC025271.3, AC025271.4, AC025278.1, AC025280.1, AC025280.2, AC025283.2, AC025287.2, AC025370.1, AC025437.3, AC025437.5, AC025442.1, AC025465.2, AC025521.1, AC025539.1, AC025575.1, AC025575.2, AC025576.2, AC025580.3, AC025627.1, AC025752.1, AC025754.1, AC025766.1, AC025810.1,
AC025822.2, AC025857.2, AC025946.1, AC026124.2, AC026191.1, AC026202.2, AC026202.3, AC026316.2, AC026316.3, AC026320.1, AC026333.3, AC026336.2, AC026336.3, AC026347.1, AC026353.1, AC026355.3, AC026356.1, AC026356.2, AC026367.3, AC026368.1, AC026401.1, AC026401.3, AC026414.1, AC026458.2, AC026461.3,
AC026462.4, AC026469.1, AC026470.2, AC026471.1, AC026471.3, AC026471.4, AC026471.5, AC026474.1, AC026495.1, AC026620.1, AC026688.2, AC026691.1, AC026726.1, AC026740.1, AC026765.2, AC026770.1, AC026780.1, AC026780.2, AC026785.3, AC026787.1, AC026790.1, AC026803.2, AC026950.2, AC026954.3, AC026992.1,
AC027018.1, AC027031.1, AC027031.2, AC027088.1, AC027088.2, AC027097.2, AC027117.1, AC027228.2, AC027237.4, AC027243.1, AC027243.2, AC027277.1, AC027277.2, AC027279.1, AC027279.2, AC027288.1, AC027290.1, AC027307.1, AC027307.3, AC027335.1, AC027343.3, AC027449.1, AC027601.3, AC027601.4, AC027644.3,
AC027682.2, AC027682.3, AC027682.4, AC027682.5, AC027682.6, AC027763.2, AC027796.1, AC027796.5, AC027801.1, AC027801.3, AC027801.4, AC027808.2, AC032011.1, AC032019.1, AC034102.3, AC034102.4, AC034102.6, AC034102.7, AC034114.2, AC034187.1, AC034206.1, AC034223.1, AC034238.2, AC034245.1, AC035139.1,
AC037441.2, AC037459.2, AC037487.1, AC037487.2, AC039056.1, AC039056.2, AC040169.3, AC040170.1, AC040174.1, AC040904.1, AC040914.1, AC040934.1, AC040963.1, AC040977.1, AC044802.2, AC044839.2, AC044839.3, AC044849.1, AC046195.2, AC048341.2, AC048344.4, AC048382.1, AC048382.6, AC048383.1, AC051619.4,
AC051619.6, AC051619.7, AC051619.8, AC051649.1, AC053503.4, AC053503.5, AC053513.2, AC055716.3, AC055717.2, AC055736.1, AC055811.3, AC055822.1, AC058791.1, AC060234.3, AC060765.1, AC061709.2, AC061961.1, AC061975.1, AC061975.4, AC062004.1, AC062015.1, AC063919.1, AC063923.2, AC063926.1, AC063944.3,
AC063947.1, AC063948.1, AC063962.1, AC063965.1, AC063976.1, AC063977.6, AC064801.1, AC064805.1, AC064807.2, AC064807.3, AC064807.4, AC064834.1, AC064836.2, AC064836.3, AC064853.1, AC066613.1, AC067747.1, AC067750.1, AC067751.1, AC067817.1, AC067817.2, AC067930.1, AC067930.3, AC067969.2, AC068014.1,
AC068025.1, AC068025.2, AC068057.1, AC068134.2, AC068189.1, AC068205.1, AC068205.2, AC068234.3, AC068295.1, AC068385.1, AC068389.1, AC068389.2, AC068418.1, AC068418.2, AC068473.2, AC068473.5, AC068492.1, AC068580.1, AC068594.1, AC068675.1, AC068722.2, AC068724.1, AC068768.1, AC068789.1, AC068790.2,
AC068790.4, AC068790.6, AC068790.9, AC068831.6, AC068888.2, AC068898.1, AC068944.1, AC068985.1, AC068987.1, AC068987.2, AC068987.3, AC069023.1, AC069079.1, AC069148.1, AC069185.1, AC069209.1, AC069213.1, AC069234.1, AC069234.3, AC069234.4, AC069257.1, AC069437.1, AC069503.1, AC069503.3, AC069542.2,
AC072039.2, AC072062.1, AC073046.1, AC073050.1, AC073052.2, AC073094.1, AC073115.1, AC073133.2, AC073257.1, AC073263.1, AC073263.2, AC073283.2, AC073288.2, AC073314.1, AC073316.1, AC073333.1, AC073342.2, AC073343.2, AC073389.1, AC073389.3, AC073429.2, AC073487.1, AC073508.3, AC073517.1, AC073525.1,
AC073530.1, AC073575.2, AC073578.2, AC073626.1, AC073651.1, AC073655.2, AC073657.1, AC073842.1, AC073842.2, AC073862.1, AC073896.4, AC073896.5, AC073912.2, AC073957.1, AC073957.2, AC074011.1, AC074029.3, AC074032.1, AC074044.1, AC074050.2, AC074050.3, AC074050.4, AC074052.2, AC074099.1, AC074131.1,
AC074135.1, AC074138.1, AC074194.1, AC074212.1, AC074257.1, AC074286.1, AC074327.1, AC074344.2, AC074389.3, AC076968.1, AC078776.1, AC078777.1, AC078795.1, AC078795.2, AC078795.3, AC078802.1, AC078820.1, AC078828.1, AC078846.1, AC078850.2, AC078852.1, AC078883.2, AC078909.1, AC078922.1, AC078929.1,
AC078960.1, AC078962.1, AC078962.3, AC078980.1, AC079015.1, AC079031.1, AC079031.2, AC079070.1, AC079171.1, AC079174.1, AC079305.1, AC079305.3, AC079310.1, AC079313.2, AC079322.1, AC079336.1, AC079352.1, AC079362.1, AC079384.1, AC079385.3, AC079414.1, AC079414.3, AC079447.1, AC079584.1, AC079610.1,
AC079612.2, AC079684.1, AC079760.1, AC079766.1, AC079779.1, AC079790.1, AC079793.1, AC079834.2, AC079907.1, AC079910.1, AC079949.1, AC079949.2, AC080011.1, AC080013.3, AC080013.4, AC080013.5, AC080013.6, AC080038.2, AC080078.1, AC080129.1, AC080188.1, AC082651.4, AC083801.2, AC083806.3, AC083836.1,
AC083841.2, AC083841.3, AC083843.2, AC083864.1, AC083880.1, AC083906.3, AC084018.1, AC084018.2, AC084024.3, AC084030.1, AC084035.1, AC084082.1, AC084083.1, AC084116.1, AC084116.2, AC084125.1, AC084125.3, AC084125.4, AC084211.1, AC084262.1, AC084291.1, AC084398.2, AC084809.1, AC084824.3, AC084824.5,
AC084855.1, AC084864.1, AC084871.1, AC084876.1, AC087045.2, AC087164.1, AC087190.1, AC087190.2, AC087190.3, AC087222.1, AC087235.2, AC087239.1, AC087257.1, AC087276.1, AC087276.2, AC087280.2, AC087284.1, AC087286.4, AC087289.1, AC087289.2, AC087289.4, AC087289.5, AC087292.1, AC087379.2, AC087388.1,
AC087392.5, AC087393.2, AC087430.1, AC087463.1, AC087463.2, AC087463.4, AC087481.3, AC087500.2, AC087521.1, AC087521.3, AC087565.1, AC087588.2, AC087620.1, AC087623.1, AC087623.2, AC087623.3, AC087627.1, AC087664.1, AC087672.1, AC087741.1, AC087741.2, AC087749.2, AC087752.3, AC087752.4, AC087854.1,
AC089987.2, AC089999.1, AC089999.2, AC090049.1, AC090099.1, AC090109.1, AC090115.1, AC090116.1, AC090150.2, AC090164.2, AC090193.1, AC090206.1, AC090213.1, AC090220.1, AC090229.1, AC090236.2, AC090260.1, AC090286.1, AC090358.1, AC090360.1, AC090377.1, AC090398.1, AC090409.1, AC090409.2, AC090425.3,
AC090457.1, AC090503.1, AC090505.2, AC090510.2, AC090515.5, AC090517.2, AC090527.3, AC090559.2, AC090572.3, AC090587.2, AC090589.3, AC090607.5, AC090617.1, AC090617.2, AC090617.3, AC090630.1, AC090679.2, AC090696.1, AC090739.1, AC090753.1, AC090772.2, AC090826.2, AC090844.2, AC090907.1, AC090912.1,
AC090922.1, AC090948.2, AC090952.2, AC090970.2, AC090983.1, AC091044.1, AC091045.1, AC091059.1, AC091062.1, AC091096.1, AC091132.2, AC091133.3, AC091152.2, AC091153.2, AC091153.4, AC091167.5, AC091173.1, AC091180.3, AC091182.2, AC091212.1, AC091231.1, AC091271.1, AC091544.2, AC091544.4, AC091544.5,
AC091564.2, AC091564.3, AC091564.5, AC091564.6, AC091588.1, AC091588.2, AC091685.1, AC091729.2, AC091730.1, AC091736.1, AC091814.1, AC091820.2, AC091849.2, AC091891.1, AC091962.1, AC091965.1, AC091979.1, AC091979.2, AC092067.1, AC092068.1, AC092068.2, AC092068.3, AC092069.1, AC092070.1, AC092070.3,
AC092071.1, AC092117.1, AC092118.2, AC092119.2, AC092119.3, AC092120.1, AC092125.1, AC092127.1, AC092134.1, AC092139.1, AC092140.1, AC092142.2, AC092143.2, AC092155.1, AC092159.3, AC092162.2, AC092168.2, AC092171.2, AC092171.4, AC092279.1, AC092295.1, AC092325.1, AC092332.1, AC092338.1, AC092364.1,
AC092368.3, AC092376.1, AC092422.1, AC092431.1, AC092435.3, AC092436.3, AC092447.4, AC092447.8, AC092468.1, AC092535.4, AC092567.1, AC092590.1, AC092611.2, AC092634.4, AC092653.1, AC092674.1, AC092675.1, AC092675.2, AC092681.3, AC092687.1, AC092687.2, AC092718.4, AC092718.5, AC092720.1, AC092755.1,
AC092757.2, AC092794.2, AC092800.1, AC092803.1, AC092807.1, AC092807.2, AC092807.3, AC092811.1, AC092903.2, AC092916.1, AC092920.1, AC092941.1, AC092941.2, AC092944.1, AC092958.2, AC092966.1, AC092979.1, AC093010.2, AC093072.1, AC093083.1, AC093152.1, AC093227.1, AC093248.1, AC093249.2, AC093277.1,
AC093278.2, AC093281.1, AC093334.1, AC093382.1, AC093458.1, AC093459.1, AC093484.4, AC093496.1, AC093503.1, AC093503.2, AC093512.1, AC093520.1, AC093523.1, AC093585.1, AC093591.2, AC093599.1, AC093620.1, AC093627.1, AC093627.3, AC093627.7, AC093677.2, AC093702.1, AC093732.1, AC093732.2, AC093734.1,
AC093752.2, AC093752.3, AC093802.2, AC093821.1, AC093833.1, AC093843.1, AC093857.1, AC093904.1, AC093904.4, AC093916.1, AC095050.1, AC095057.2, AC096540.1, AC096558.2, AC096577.1, AC096586.2, AC096588.1, AC096642.1, AC096649.1, AC096669.1, AC096677.2, AC096736.1, AC096736.2, AC096736.3, AC096745.2,
AC096920.1, AC096921.2, AC096947.1, AC096992.2, AC096996.2, AC097358.2, AC097359.3, AC097372.1, AC097381.3, AC097461.1, AC097532.2, AC097639.1, AC097641.2, AC097724.1, AC098614.1, AC098649.1, AC098820.3, AC098828.2, AC098850.2, AC098934.4, AC099063.1, AC099066.1, AC099314.1, AC099329.2, AC099343.2,
AC099344.2, AC099398.1, AC099508.1, AC099508.2, AC099509.2, AC099518.2, AC099521.1, AC099524.1, AC099541.1, AC099550.1, AC099552.3, AC099554.1, AC099567.1, AC099676.1, AC099681.2, AC099681.3, AC099684.3, AC099687.1, AC099753.1, AC099786.1, AC099786.3, AC099811.4, AC099811.5, AC100774.1, AC100775.1,
AC100778.1, AC100778.2, AC100778.3, AC100781.1, AC100786.2, AC100788.1, AC100791.1, AC100791.2, AC100791.3, AC100793.2, AC100793.4, AC100801.1, AC100803.3, AC100807.2, AC100827.3, AC100830.3, AC100832.2, AC100835.1, AC100836.1, AC100839.2, AC100847.1, AC100848.1, AC100871.2, AC100872.2, AC102945.1,
AC103409.1, AC103563.2, AC103564.1, AC103591.3, AC103691.2, AC103702.1, AC103724.3, AC103739.1, AC103740.2, AC103764.1, AC103769.1, AC103808.5, AC103809.1, AC103855.3, AC103858.2, AC103925.1, AC103949.1, AC103952.1, AC103987.2, AC103993.1, AC103996.3, AC104002.3, AC104036.1, AC104051.1, AC104066.3,
AC104116.1, AC104123.1, AC104129.1, AC104135.1, AC104151.1, AC104184.1, AC104187.1, AC104233.1, AC104365.3, AC104389.5, AC104411.1, AC104417.2, AC104457.2, AC104461.1, AC104472.1, AC104506.1, AC104521.1, AC104532.2, AC104564.2, AC104564.3, AC104564.4, AC104564.5, AC104623.1, AC104640.1, AC104653.2,
AC104662.2, AC104664.1, AC104667.1, AC104695.4, AC104758.2, AC104758.4, AC104777.1, AC104785.1, AC104794.3, AC104794.5, AC104964.2, AC104984.1, AC104984.2, AC104984.3, AC104984.5, AC104985.1, AC104985.2, AC105020.2, AC105020.6, AC105046.1, AC105094.2, AC105105.4, AC105137.2, AC105150.1, AC105180.1,
AC105206.1, AC105219.2, AC105219.3, AC105265.4, AC105275.1, AC105275.2, AC105345.1, AC105384.1, AC105389.1, AC105393.1, AC105393.2, AC105415.1, AC105429.1, AC105450.1, AC105935.1, AC105935.2, AC106028.2, AC106028.3, AC106028.4, AC106028.5, AC106037.3, AC106052.1, AC106706.1, AC106738.1, AC106739.1,
AC106744.1, AC106745.1, AC106782.5, AC106785.2, AC106789.1, AC106791.2, AC106795.2, AC106795.3, AC106799.1, AC106820.3, AC106820.4, AC106858.1, AC106864.1, AC106874.1, AC106875.2, AC106886.3, AC106892.1, AC106900.1, AC107027.3, AC107029.2, AC107072.1, AC107074.1, AC107079.1, AC107214.2, AC107241.1,
AC107294.1, AC107294.3, AC107373.2, AC107375.1, AC107396.1, AC107884.2, AC107909.1, AC107926.1, AC107958.3, AC107973.1, AC107980.1, AC107982.2, AC107993.1, AC108002.1, AC108025.1, AC108058.1, AC108066.1, AC108102.1, AC108134.2, AC108134.3, AC108136.1, AC108142.1, AC108449.1, AC108449.2, AC108449.3,
AC108462.1, AC108472.1, AC108482.1, AC108488.1, AC108488.2, AC108516.1, AC108673.2, AC108673.3, AC108676.1, AC108681.1, AC108693.2, AC108747.1, AC108751.4, AC108752.1, AC108863.2, AC108865.1, AC108868.1, AC108868.2, AC109309.1, AC109322.1, AC109347.2, AC109349.1, AC109449.1, AC109454.2, AC109462.2,
AC109462.3, AC109464.1, AC109464.2, AC109479.3, AC109597.2, AC109992.2, AC110011.1, AC110048.2, AC110285.2, AC110285.4, AC110285.5, AC110285.6, AC110769.1, AC110769.2, AC110792.3, AC111149.2, AC111152.2, AC111170.1, AC111170.2, AC111182.1, AC112176.1, AC112198.3, AC112219.2, AC112220.2, AC112236.2,
AC112484.1, AC112484.3, AC112512.1, AC112721.2, AC112907.1, AC112907.3, AC113133.1, AC113139.1, AC113143.1, AC113146.1, AC113189.1, AC113189.3, AC113192.1, AC113192.3, AC113194.1, AC113347.4, AC113361.1, AC113382.2, AC113391.1, AC113391.2, AC113398.2, AC113418.1, AC113615.1, AC114271.1, AC114284.1,
AC114321.1, AC114488.3, AC114489.1, AC114730.1, AC114760.2, AC114776.1, AC114781.2, AC114803.1, AC114808.2, AC114810.1, AC114814.1, AC114877.1, AC114956.1, AC114956.3, AC115522.1, AC115618.1, AC115618.2, AC116003.3, AC116021.1, AC116025.2, AC116036.2, AC116158.1, AC116158.2, AC116312.1, AC116348.3,
AC116351.2, AC116366.1, AC116456.1, AC116609.2, AC117383.1, AC117386.1, AC117386.2, AC117394.2, AC117462.1, AC117465.1, AC117490.2, AC117498.1, AC117500.3, AC117944.1, AC118553.1, AC118555.1, AC118658.1, AC118755.1, AC118755.2, AC118758.3, AC119396.1, AC119403.1, AC119424.1, AC119427.1, AC119677.1,
AC119800.1, AC120024.1, AC120036.4, AC120114.2, AC120349.1, AC120498.10, AC120498.2, AC120498.6, AC120498.8, AC120498.9, AC121333.1, AC121338.1, AC121338.2, AC121757.1, AC121761.2, AC121764.1, AC122129.2, AC122136.1, AC122138.1, AC122683.1, AC122694.1, AC122710.1, AC122719.2, AC123595.1, AC123595.2
